# GOBP_POSITIVE_REGULATION_OF_VASCULAR_ENDOTHELIAL_GROWTH_FACTOR_SIGNALING_PATHWAY

Organism: Mus musculus
Source: MSigDB 2026.2.Mm, GO biological process

positive regulation of vascular endothelial growth factor signaling pathway

Members (13):
- Adamts3 (ADAM metallopeptidase with thrombospondin type 1 motif 3)
- Adgrg1 (adhesion G protein-coupled receptor G1)
- Ccbe1 (collagen and calcium binding EGF domains 1)
- Grem1 (gremlin 1, DAN family BMP antagonist)
- Itga5 (integrin alpha 5 (fibronectin receptor alpha))
- Itgb1 (integrin beta 1 (fibronectin receptor beta))
- Itgb3 (integrin beta 3)
- Jcad (junctional cadherin 5 associated)
- Prox1 (prospero homeobox 1)
- Robo1 (roundabout guidance receptor 1)
- Smoc2 (SPARC related modular calcium binding 2)
- Vegfa (vascular endothelial growth factor A)
- Vtn (vitronectin)

Exact source: GO:1900748
